Disease: Chlamydia pneumonia
Species: Mus musculus
Database: Rat Genome Database disease ontology annotations
Description: A bacterial pneumonia has material basis in Chlamydia pneumoniae.
Identifier: DOID:0040083
Synonyms: Chlamydial Pneumonia; Chlamydial Pneumonias; chlamydophila pneumonia; chlamydophila pneumonias
Parent terms: is a chlamydia; is a bacterial pneumonia; is a Chlamydophila Infections
Evidence codes: HEP high-throughput expression pattern; IEP expression pattern; IMP mutant phenotype

Genes annotated directly (6):
- Cd274 (CD274 antigen): IEP PMID:26378990
- Ido1 (indoleamine 2,3-dioxygenase 1): IEP PMID:31249813
- Ido2 (indoleamine 2,3-dioxygenase 2): IEP PMID:31249813
- Nos2 (nitric oxide synthase 2, inducible): HEP PMID:31249813
- Pdcd1 (programmed cell death 1): IEP PMID:26378990
- Pik3cd (phosphatidylinositol-4,5-bisphosphate 3-kinase catalytic subunit delta): severity, IMP PMID:29893841
